BRD9 human tf ARCHS4 coexpression
Homo sapiens, Enrichr library ARCHS4 TFs Coexp

Set type: genes whose expression correlates most with the named gene across public RNA-seq samples
Resource: http://amp.pharm.mssm.edu/archs4

Genes (299):
ACIN1, ADAM15, ADAM6, AKAP17A, AKAP8L, AKT1, AMDHD2, ANAPC2, ANKRD13B, ANKRD52, AP2A1, ARFGAP1, ARHGDIA, ARHGEF2, ASXL1, ATAD3A, ATAD3B, ATP13A1, ATXN2L, ATXN7L3, AXIN1, BAG6, BLTP2, BOP1, BRD1,
BRD2, BTBD2, C22orf46P, CABIN1, CAD, CAPN15, CARM1, CCAR2, CCDC188, CCDC9, CCT5, CDC37, CDK11A, CDK11B, CEP164, CEP72, CHD3, CHD4, CHERP, CHTF18, CIC, CIZ1, CLASRP, CLPB, CLUH,
CNOT3, CPSF1, CPSF7, CRAMP1, CREBZF, CSNK1G2, CTD-2318O12.1, CUL9, CXXC1, DAZAP1, DCAF15, DDX11, DDX12P, DDX23, DDX39B, DDX54, DENND4B, DHX37, DHX38, DIAPH1, DIDO1, DNHD1, DNM2, DOT1L, DROSHA,
DUS1L, DYNC1H1, E4F1, EDC4, EEF1D, EIF3B, EIF4G1, EML3, ENTR1, ERBB2, ERF, ESPL1, FANCA, FBF1, FBRS, FBRSL1, FBXL19, FBXW5, FLNA, FUS, FZR1, GAK, GALNT2, GANAB, GATAD2A,
GCN1, GIGYF1, GLP2R, GRB7, GTF3C1, HCFC1, HDGF, HGS, HMGXB3, HNRNPL, HNRNPUL1, HSF1, HUWE1, ILF3, INCENP, INO80E, INPPL1, INTS1, INTS11, IQGAP3, IRAK1, ITPR3, JRK, KDM2A, KDM5C,
KHSRP, KIFC1, KLF16, KLHDC4, KLHL17, KLK6, KMT2B, KMT2D, KPNB1, KRT15, LENG8, LIG1, LMNB1, LMNB2, LMNTD2, LRFN4, LRRC14, LY6K, MAFK, MAN2C1, MAPK8IP3, MAZ, MCM2, MCM3AP, MED12,
MED15, MED24, MLLT6, MOGS, MRPS26, MTA1, MTA2, MTOR, MYBBP1A, MYBL2, MYC, MYEOV, MYH9, MYO19, NACC1, NCAPD2, NDOR1, NELFB, NEURL4, NOC2L, NOP14, NOP9, NPLOC4, NSD2, NSUN2,
NUMA1, NUP188, NUP205, NUP210, ORMDL3, PCNX3, PDCD11, PELP1, PES1, PHF19, PIEZO1, PKD1P1, PKMYT1, PLCG1, PLEKHG4, POLD1, POLE, POLG, POLRMT, POM121, PPM1G, PPP1R12C, PPP6R1, PRKCSH, PRKDC,
PRM3, PRPF19, PRPF8, PRR12, PRRC2A, PRRC2B, PRSS56, PSMD3, PTBP1, PTOV1, QSOX2, RABL6, RANGAP1, RAVER1, RBM14, RCC1, RECQL4, RECQL5, REXO1, RHOT2, RNF40, RP11-1212A22.1, RPS6KA4, RPTOR, RTEL1,
SAFB, SART1, SBF1, SCAF1, SCRIB, SEC16A, SENP3, SEPTIN9, SETD1A, SF1, SF3A2, SFPQ, SFSWAP, SIN3B, SKIC2, SLC4A2, SLC7A6, SLFNL1, SMARCA4, SMG5, SMPD4, SNAPC4, SNRNP200, SNRNP70, SPINDOC,
SRCAP, SRRM2, SRRT, SRSF1, SSRP1, STARD3, STRN4, SUPT6H, SYMPK, TAF1C, TAF6L, TAOK2, TCOF1, TEKTIP1, THOP1, TKT, TMEM259, TONSL, TRABD, TRAF7, TRAP1, TRAPPC10, TRIM11, TRIM28, TRIO,
TRIP13, TRMT2A, TRRAP, TTC7A, TUBGCP6, U2AF2, UBR4, UBTF, UPF1, URB1, USP19, USP36, USP5, VARS1, WASH5P, WDR6, XAB2, ZMIZ2, ZMYND19, ZNF316, ZNF512B, ZNF598, ZNF646, ZSWIM9
